Compound: Vorasidenib
Species: Homo sapiens
Database: Probes & Drugs

Targets (5):
- IDH1 (isocitrate dehydrogenase (NADP(+)) 1): inhibitor; drug target
- IDH2 (isocitrate dehydrogenase (NADP(+)) 2): inhibitor; biochemical pActivity 6.89; drug target
- IDH3A (isocitrate dehydrogenase (NAD(+)) 3 catalytic subunit alpha): inhibitor
- IDH3B (isocitrate dehydrogenase (NAD(+)) 3 non-catalytic subunit beta): inhibitor
- IDH3G (isocitrate dehydrogenase (NAD(+)) 3 non-catalytic subunit gamma): inhibitor
